Phenotype: abolished histone H3 binding
Species: Schizosaccharomyces pombe
Database: PomBase single-locus phenotype annotations
Description: A molecular function phenotype in which occurrence of histone H3 binding by a gene product (usually a protein) in a mutant does not occur. The affected gene product may be encoded by the mutated gene, or by a different gene.
Identifier: FYPO:0003247
Synonyms: abolished protein-histone H3 interaction; histone H3 binding abolished
Parent terms: is a abnormal histone binding
Child terms with annotated genes: abolished histone H3K9me binding (1)

Genes whose perturbation gives this phenotype (3):
- asf1 (histone H3-H4 chaperone Asf1): asf1-33 (amino_acid_mutation, Not assayed or wild type, Co-immunoprecipitation experiment) PMID:22291963
- mcm2 (MCM DNA helicase complex subunit Mcm2): mcm2-1 (amino_acid_mutation, Not assayed or wild type, Co-immunoprecipitation experiment) PMID:38285941
- SPOM_SPAC1071.09C (putative DNAJC9 family protein): djc9-(1-72) (partial_amino_acid_deletion, Not assayed or wild type, Other) PMID:39878217; djc9-(160-255)-L215A/I219A (amino_acid_deletion_and_mutation, Not assayed or wild type, Other) PMID:39878217; djc9-(160-255)-L234R/Y238R (amino_acid_deletion_and_mutation, Not assayed or wild type, Other) PMID:39878217; 2 more

Further genes annotated to more specific terms (1):
- chp1 (heterochromatin (HP1) family chromodomain protein Chp1)
